Organism: Homo sapiens
Source: Harmonizome dataset HMDB Metabolites of Enzymes
Set type: metabolite
Association: protein-metabolite associations by manual literature curation
Measurement: association by literature curation

Genes (34):
LIPF DGAT1 APOA1 MTTP CES1 LPL CPT1A LIPG APOE P4HB APOA4 LIPE LIPA CETP DGAT2 PNLIPRP2 SLC27A1 PNLIP CPT1B PLB1 APOC3 MOGAT1 MOGAT2 PNLIPRP1 LIPC
CD36 CEL CPT2 PNPLA3 MOGAT3 PNPLA4 APOA5 APOB MGLL

Set: TG(20:2n6/18:0/22:6(4Z,7Z,10Z,13Z,16Z,19Z))
Link: http://www.hmdb.ca/metabolites/HMDB53314
